MP:0003634 abnormal glial cell morphology
Mus musculus, Enrichr library MGI Mammalian Phenotype 2017

Set type: genes associated with a phenotype

Genes (13):
Adam22 Il6 L2hgdh Lgi4 Lif Man2b1 Nfia Nfib Pdgfb Phox2b Plp1 Ptpn13 Sox10
